GTL1 (AT1G33240) (part 2 of 4)
Arabidopsis thaliana, AGRIS AtRegNet

DAP-seq targets, PMID 27203113, continued:
PRXCA, AT1G11060, RGF4, PYL2, AT5G20400, AT2G28390, AT2G05330, AT5G42940, AT1G61710, AT5G33415, AT2G34135, AT1G02600, LUT2, AT1G73930, XIC, AT5G07030, AT3G12850, AT5G38780, AT1G43845, RABG3d, NPQ4, AT2G19390, IRE1A, AT1G70380, LAC17,
AT3G44955, MAA3, ICK1, JAG, TBL34, XRCC2, MYB73, AT3G05165, AT4G19530, AT5G34835, AT2G18969, AT5G35688, AT2G11440, AT1G55604, AT2G46810, PCR11, TL29, AT2G05970, AT3G49150, AT2G37810, AT3G45840, ENT6, CYP97A3, AT4G08460, AT5G19340,
AT3G29440, AT3G30250, PIL5, NET1C, BLH4, AT4G07507, CCP2, AT2G28540, AT3G46080, AT2G21420, AT2G30984, AT3G11402, PDLP7, VPS35A, PWD, AT2G28010, AT4G22490, AT4G39300, AAE11, TIFY10B, AT1G57777, AT4G07460, AT4G35240, AT5G64130, TKI1,
AT5G60520, KUF1, OSH1, AT3G27360, ABCG42, CA2, AT3G12320, AT3G28370, ARABIDILLO-2, CYP98A3, AT3G29647, AT1G06100, AT5G42910, AT3G59170, AT3G49550, WNK4, FAF1, AT1G36320, PCK1, AT5G38350, AT3G57950, WRKY49, JRG21, AT5G38240, DD18,
AT2G47890, AT2G21905, AT1G08870, GR-RBP2, AT3G14830, AT3G22968, AT5G38344, AT1G21651, EXO70D2, AT5G55070, AT2G40925, SK42, HB-8, AT1G36190, AT5G44300, AT1G05805, AT2G27680, AT3G42727, CIPK7, AT3G56010, AT5G28823, AT5G47660, RCF3, IRE, AT3G27610,
AT3G09980, CPK21, MAP70-5, RR17, AT3G05730, AT4G39345, FUT3, AT1G02570, LCR68, AT4G33080, AT3G62710, HCF136, AT1G70780, AT2G30320, ETR2, CLL2, AT2G05642, AT3G61118, AT4G16442, WRKY17, AT1G77855, WNK3, AT1G69090, AT5G11600, AT2G47660,
AT4G39060, SDHAF2, HAI1, HXK3, AT2G47820, AT1G47606, ARF17, AT1G06020, HCC1, PKS1, UMAMIT12, EMB140, MTA, EDA30, SPP, AT1G49980, RCD1, AT2G05082, AT1G42960, PAPP2C, AT3G49480, AT2G30933, AT2G22070, TIP1;3, AT4G19200,
AT3G01490, AT2G05540, AT1G43320, AT2G28690, MGP4, MYB68, KTF1, AT1G77960, AT1G24650, AT5G24580, AT3G57880, HB31, AT3G49200, AT4G24265, AT5G17930, AT5G38975, KNAT3, AT4G37380, AT5G32060, RCAR1, PLP9, AT1G63470, AT2G34010, AT2G46050, AT3G55520,
AT3G01630, AT4G04293, AT1G20890, DREB1A, MYB55, AT2G34357, AT5G03880, AT3G44120, NRPC1, AT5G17500, AT1G16000, RLM1, AT4G39050, AT4G19220, CDS5, AT3G03852, AT5G55110, AT4G19112, AT3G45560, AT4G08262, AT3G30867, AT2G02880, AT3G13310, AT3G29572, AT5G16700,
AT5G22150, AT4G14730, AT3G04500, CDC20.2, AT3G19360, SYP131, MAP18, AT2G31432, AT5G28237, AT4G22940, AT3G30213, AT1G68620, AT5G18090, AT5G34880, MYB39, CXE18, MYB49, AT4G17098, UBP21, MYB83, OLI2, AT4G29930, AT5G65340, MAPKKK20, AT1G54730,
AT1G53285, AT1G09260, AT1G36942, MEE23, PDLP6, VPS35C, AT4G02360, AT5G51320, EPC1, AT5G18840, AT2G37370, AT5G13100, SEC8, AT4G03660, MTHFR1, AT4G13000, AT5G36293, AT4G03580, AT2G18140, THE1, AT1G10585, AT3G21945, SUR1, AT2G11462, LSH7,
IRT3, AT3G52870, AT3G59660, NRPE3B, AT1G28080, AT4G30180, AT4G39900, AT5G13250, AT1G69580, AT1G30475, AT1G61590, AT1G08220, AT2G11720, AT1G37038, AT4G17830, CYP94B2, AT2G06410, AT4G03113, AT4G15750, AT3G19440, AT3G26100, CYCA2;4, AT4G10620, AT3G59415, AT1G77620,
VCL1, AT5G65180, AT5G08540, LAC5, AT4G02660, AT5G47940, ROC4, FD3, GRL, AT5G03795, QKY, AT5G43540, AT1G11125, ADR1-L3, AT3G03980, AT1G62301, COR27, APG8A, XYL1, CRF2, NRT1.7, PAP10, AT4G35270, AT4G17240, SCL5,
FIB4, AT5G50270, ZAT11, LCR21, SDG40, AT1G49570, AT4G03680, JAL33, ASPG1, SEOR1, AT4G03950, AT2G03100, AT4G20250, AT4G17470, AT5G06125, AT1G20790, ATHB-15, AT5G54870, UGT85A7, ACA7, AT4G03420, AT3G55590, AT1G65550, MYB106, TAFII15,
D6PKL1, AT2G46380, AT4G25585, EHD2, AT1G35186, AT5G41460, AT5G11490, AT1G72141, AT5G42330, MIR405b, EDA5, AT5G49790, AT4G09660, UMAMIT43-psi, AT3G03040, LCR2, AT1G62550, AT5G42720, CYP81D5, AT3G50490, AT4G24290, AT4G13690, AT1G20250, AT3G62970, AT4G01960,
BFT, AT5G08460, AT3G61240, AT3G14820, PERK13, AT5G43440, AT3G30183, RTFL1, AT3G29340, CER10, AT3G23245, AT3G50150, AT1G75420, AT1G51380, C/VIF1, UNE15, RPL18, AT1G61330, AT3G27870, AT3G49210, BG_PPAP, AT1G21440, AT2G24330, AT4G04530, COX19-2,
AT1G21090, AT5G08250, NAC038, AT5G43460, ESR1, MIR773a, AT4G38660, AT2G45340, CRF1, FUT4, CYP71A13, CUE1, CSY3, ENODL14, AT5G25470, SVR7, AT1G51802, AT1G21020, AT1G67900, AT4G10160, AT2G34120, TUB5, AT5G19270, AT3G55680, LCR49,
PUB25, PAPS2, AT1G59570, SWP, AT2G15270, AT5G28180, emb1507, AT1G75900, BSK7, ATBETAFRUCT4, AT5G10150, AT5G20890, EMB2762, VPS28-2, AT3G21690, RTFL8, AT5G18030, BBX12, AT3G04270, AT2G16620, AT1G35995, AT2G21045, AT1G05290, AT5G01660, HINT 2,
AT3G03360, SEP3, AT5G41580, AT2G19550, AT5G26840, MIR858a, AT3G30320, AT3G19895, AT2G23950, AT4G08790, HDA7, AT4G26130, HLS1, BG1, XND1, ABI5, MAKR4, AT5G28698, AT1G71710, AT5G16300, AT1G31258, AT5G23212, ARA6, AT2G25720, EDA1,
AT3G24420, SFH3, ERF38, AT3G27210, AT5G28141, AT1G47435, AT5G47160, AT1G78520, AT1G15330, GID1B, LOG8, STK, AT2G47830, KAT1, AT4G00780, AT3G28925, AT1G42420, AT4G17100, AT3G28800, G6PD3, AT5G52820, AT3G27350, AT2G10460, AT3G29153, CKX7,
TIP2, PID2, SCRL21, AT1G79510, AT1G76600, PMAT1, AGL14, AT2G02780, AT2G23673, AT2G16015, LCR16, AT3G27990, AT4G06688, AT1G35570, AT5G22560, AT5G23610, OPT2, AT1G30200, AT1G28100, AT5G63220, AGL61, AT1G30935, AT5G25102, AT4G31320, AT5G35657,
AT2G22620, AT2G47250, EMB2756, WRKY55, AT4G08347, AT1G12190, AT5G53205, AT3G30460, AT1G44740, CLE41, AATP1, AT5G35348, AT2G17880, AT1G48698, AT3G14460, AT5G58900, AT1G26620, AT3G53490, RAPTOR2, SIR, EDA2, AT1G72070, FQR1, PDE135, AT2G17940,
TIC, AT5G10570, AT3G29784, RABA2c, AT3G27980, AT4G04745, AT1G45234, AT5G44230, AT4G38080, ARI13, AT2G34350, AT4G19160, PP2-A8, AT5G14230, LUP2, AT5G05320, AT3G62730, WRKY4, AT3G01790, AT2G28870, GLYI4, UNE7, AT3G24240, AT5G26262, D-CDES,
AT2G03810, AT4G34750, AHG1, AT2G39210, AT1G21050, AT3G04640, AT3G50808, AT5G47400, AT3G14580, AT5G28610, AT5G23710, AT5G58420, AT4G32950, HCF101, EDA40, LAC1, AT3G06220, AT5G28253, TRN2, AT3G27390, PAP5, AT5G65660, BRG3, AT1G72840, PLAT3,
AT1G24735, AT1G32860, AT2G11150, RXW8, AT3G14740, MYB46, AT1G31093, TMT3, AT1G30170, MIR779, GID1A, PPI1, UGT71B5, GLR1.3, AT2G32350, AT2G38600, AT1G45207, SUC2, AT1G28090, AT1G62090, AT5G48040, MED8, AT4G09731, AT1G59722, AO4,
AT4G16650, AT5G14360, HMT-1, AT1G30280, AT3G24680, SKP2B, DIS2, RABA5a, AT4G35400, NAC060, AT2G05050, AT2G41390, AT3G27950, AT5G40310, AT3G16840, PTL, AT3G28010, AT5G27606, AT1G42480, PAP13, AT1G47820, AT5G23405, AT5G45650, AT1G27752, AT4G35725,
SK12, AT3G53400, AT1G42710, AT5G11710, AT3G43950, AT2G37530, AT4G08336, AT3G57400, NPY5, AT1G33330, AT5G45210, AT3G05080, AT1G72090, AT1G63206, MYB32, AT3G29970, sks5, SNL4, AT3G47110, DOT1, LCR40, DOF4.3, MIR172a, AT1G06990, BSK1,
PAB8, UTR5, AT1G39511, ET2, AT2G17033, AT2G21680, AT1G55030, AT1G31990, ILR1, Phox1, APC3, PLPB, AT3G24480, AT3G30740, AT3G48650, AT1G14190, UMAMIT27, AT2G24735, TCP14, AT3G42450, AT2G28510, AT2G31215, AT3G33148, AT5G45700, SUS1,
AT4G14251, pPLAIIIbeta, AT4G30540, ZPR3, AT1G43765, AT1G10745, EMB2759, UNE4, THAS1, PIPK10, LOX4, VFB1, NIC3, NRAMP6, GLN1.3, FSD2, LYC, SWEET2, AT1G16860, MBD7, CYS1, AT3G22340, AT3G66654, STP2, AT1G24938,
MYB5, AT2G46620, AT5G23400, AT4G17070, AT1G51120, TPS04, AT5G11027, RR21, AT4G29276, AT2G11820, AT5G54410, AT2G25190, AT1G21960, VPS54, AT5G39240, ADS4, AT4G32580, AT4G30250, ROPGEF7, MEE3, AT1G30820, AT1G28395, AT3G54802, ARC3, ABCB7,
ERF15, AT1G43997, AT5G41300, AT5G27095, AT2G44020, AT2G28080, AT4G32110, AT5G61620, PUB8, AT4G03120, iqd32, AT3G24460, AT5G07730, ATSYTF, MAP70-4, AT1G54400, AT4G25310, AT2G16505, LSH4, FTSH8, AT1G43245, WRKY13, AT2G14830, AT2G40120, LBD41,
MES18, GSTU11, AT2G17064, AT3G62370, AT3G25030, AT2G17540, AT5G37795, AT3G48195, AT3G24700, OPT3, KEA5, PROT1, GSTU27, AT1G35320, APR3, AT1G43722, MYB10, YLMG1-1, AT2G13851, AT5G45475, SWEET7, ATDOF4.2, AT5G55790, AT3G54830, LBA1,
AT4G08078, ERL2, NUDT8, SAC8, AT1G25472, AT3G01380, AGP17, AT2G05230, AT5G62750, FT1, AT5G29090, AT5G35780, MES17, MRE11, BEE2, AT3G26440, AT5G46595, AT5G52530, NRT2:1, AT5G01170, EXO70H8, AT4G03590, MK, AT5G61280, REM1,
SHM2, AT1G52750, PUP3, AGK2, AT4G24780, CAM9, AT3G17530, AT1G30090, ULT2, AT5G43745, SGF29a, ALA1, AT2G14692, AT3G42820, AT1G54820, NAC083, RR19, AT5G12900, AT3G10530, AGP31, AT2G16360, CYP71A20, AT2G15250, AT5G03400, LCR31,
EXO70H7, AT2G22120, 3BETAHSD/D2, AT3G31460, NAKR3, LOX1, AT3G13340, AT4G29920, AT1G61790, ESL1, AT2G14590, AT1G50450, AT5G13410, AT3G45270, AT5G01320, AT5G27880, PEN1, RING1B, AT2G35590, AT5G53140, HSF4, AT4G40070, XTH25, AT1G67250, AT2G34000,
AT1G18170, AT4G01975, IQD26, AT1G29090, AT1G56242, AT1G25275, AT3G54150, AT5G44040, AT1G68110, ROF1, CYCB1;5, ELF4-L3, AT4G24170, AT3G05625, AT1G64590, AT4G37100, AT1G26690, AT1G65875, G6PD1, AT3G07750, AT2G43800, AT1G67050, GPAT1, DAR4, AT1G22490,
RIP5, EIL3, AT1G36940, OBP2, AT3G25060, AT3G04040, XRCC4, AT3G30716, AT1G12570, AT1G52315, SETH6, AT3G48346, BPC6, AT1G09245, CLE43, RUL1, IPT2, AT1G31875, AT1G19680, SIP2;1, AT4G14622, AT2G42980, AT1G70500, AT5G46550, NAC016,
ADF6, AT5G28240, AT3G09000, AGD6, MDO1, AT1G05380, CAB1, RABA1c, AT1G53690, AT3G23450, AT4G21910, AT5G52740, AT3G06590, AT2G04710, CBSX3, AT1G62863, AT5G39730, AT2G27375, AT5G48240, AT2G23650, GBF2, AT2G16575, AT2G44410, AT1G41775, AT2G04180,
E1 ALPHA, URH2, AT5G20780, AT2G43261, AT1G03760, AGL87, PDLP2, DPA4, AT2G21570, AT5G27860, AT1G20990, AT3G26360, RXF12, AT3G27500, LCR61, AT5G20440, HEN2, TGG2, AT3G15605, AT3G31810, AT1G15670, AT3G51290, AT5G12950, AVP1, TPS5,
AT1G64610, SUT4, GAD3, AT5G54148, CB5-A, AT3G42806, AT2G24513, AT3G11580, ROC7, LDOX, AT2G01560, AT5G10130, GSTU2, TKPR2, KAC2, THY-2, NUDT18, AT5G35575, AT4G21730, ARF2, UBC20, AT4G37810, AT2G43140, AT2G23700, PHYA,
AT5G46580, SK4, AT1G68568, HIPP21, NIP3;1, AT4G31810, AT2G26240, AT2G14550, UBP20, PAP8, PAF2, AT5G51670, AT1G49450, AT1G09812, AT5G09490, AT5G41750, AT4G17360, GH9B8, AT1G38185, NAC089, AT5G12360, AT1G27560, AT2G27520, KP1, ADT5,
AT5G10650, GA20OX2, AT2G43730, LHCB3, AT5G40050, RALFL10, EMB3147, AT1G33700, AT5G03830, AT1G28580, COW1, AT3G43990, HSP70, AT3G42630, AT1G36350, AT3G20990, AT5G12085, AT5G61120, AT2G23142, AT5G35960, AT1G50870, SUS5, DRT100, HMA3, AT3G22970,
CRR4, AT5G53451, AGL34, AT5G37540, AT1G63830, AT1G76880, AT2G10990, NCED3, EDA31, TSD2, ALG12, AT2G40070, AT2G28671, AT4G04760, FRB1, AT2G28780, AT5G35336, AT1G67850, AT4G23432, AT1G13970, AT4G16215, AT2G14790, AT2G21195, AT1G18270, NRT1.5,
AT1G68700, AT3G13980, AACT1, AT1G47320, RPK1, AT2G03936, AT5G46295, VIM4, EFS, AT2G32640, AT3G05810, AT1G54200, PPOX, AT1G26860, BBX28, AT2G17320, AT5G50915, RBP47A, AT4G02450, AT5G16720, MLO3, BXL1, SDC, AT3G31910, AT5G46810,
ABO3, HSF3, AT4G04167, A/N-InvC, AT5G37690, HB21, OXS2, AT3G32040, AT5G53635, AT5G43400, AT2G13840, AT5G39532, ATI2, AT2G38250, D27, AT3G20015, AT5G48730, AT2G36980, AT2G38920, AT3G29768, PLL3, TO1, emb2444, AT1G16800, AT5G37310,
AT5G56040, APC11, AT3G23172, AT1G50590, AT4G28440, AT4G20290, AT5G01715, GSL04, BGLU32, TT5, AT1G69760, MIR164a, AT5G38000, AT5G28894, AT2G07780, AT1G42390, AT4G05270, AT5G57790, AT1G42924, ZPR1, AT2G47320, VPS15, AT3G52790, AT1G75770, AT2G05812,
AT5G23430, AT4G23205, AT5G14860, ILR2, AT3G63230, AT5G56370, AT1G10747, AT3G44190, CLPS3, AT2G15170, AGL62, AT1G56610, AT1G02470, TPS1, AT1G22010, AT3G32975, AT3G04860, AT3G56080, EPF2, HVA22H, RL1, MYB74, MLP328, AT2G14020, NET1B,
AT4G10655, AT3G10430, SOB3, AT1G70390, AT1G33709, CBP60G, AT3G52742, AT1G75480, CDF3, AT3G52055, ERF1, AT5G01720, AT1G10120, AT1G53820, AT2G24960, AT1G35740, TRO, AT3G49305, CDR1, CYP51G1, AT2G29000, AT4G30090, SKIP2, PHT1;1, AT1G10180,
AT3G49320, EBP, AT2G15318, bZIP2, LTP3, BRL1, AT4G10060, pBRP2, PRE5, NHL1, AT3G25570, AT5G20750, AT4G24015, AT4G28920, MEA, AT4G08692, MORF4, AT3G08030, AT3G44516, ATMDAR2, AT3G42980, AT4G00165, AT3G28840, AT5G50805, MYB3R-3,
AT1G36050, WIT2, AT1G18760, AT5G58390, NGA4, AT1G16500, AT3G59950, AT5G34868, CSLB06, TPX1, AT2G21655, GLL22, AT1G11670, FC1, AT1G35900, PR1, NAC069, AT4G13885, CKX1, AT4G25433, EMB976, AT1G55360, SNL3, AT4G03200, AGL26,
cycp3;1, AT4G21660, AT1G62330, AT1G15610, AT1G56220, AT3G46860, AT3G45525, AT3G52350, AT3G26610, AT1G54980, CLE12, AT5G49380, IQD10, MMZ1, WRKY27, AT5G42405, Cpn60beta2, AGL23, AT4G28940, AT2G43660, AT1G14910, VRN2, LPA19, AT3G01175, AT3G56408,
AT1G52155, AGP2, AT1G44770, CHLI2, PFA-DSP4, COB, AT3G49650, AT5G54930, AT4G36970, AT1G32780, AT2G12100, AT2G28280, AT5G35930, MAP70-2, CP29, AT1G34110, NAC080, AT4G05490, AT1G71700, AT4G17000, AT1G32140, TBL36, AT2G24617, AT3G44610, AT5G47070,
AT3G54190, AT3G11690, AT4G37432, RALFL28, AT2G20597, AT4G08540, EMB2752, MYB119, AT3G58250, PID, LOS4, AT1G62422, RHA1, MPK17, AT1G44890, AT2G02870, SESA3, AT3G42900, AT5G27925, AT1G72950, AT4G02040, AT1G66850, CHX25, CID12, CUC3,
MYB64, AT2G31390, AT3G07260, GH3.1, AT5G53775, AT3G17710, emb1211, AT1G60010, UGD3, TON1A, AT1G10310, AT5G29031, AT3G05540, GRF3, AT5G57710, PAB3, UBC10, CER3, AT5G61110, AT1G20967, ERD4, CIA2, AT5G54350, VPS2.3, Cand7,
AT2G39795, AT3G25600, AT5G26640, AT1G04000, AT1G22440, RAB7A, AT1G52710, AT5G55220, AT1G71020, APT2, AT5G10625, ABCB19, RBP-DR1, CSLC04, PMDH1, AT1G64140, 4CL8, ESP, RALFL13, CIPK23, AT3G30585, AT1G23660, RFC1, AT5G21105, SRS7,
AT5G60710, HON5, FLK, AT1G50660, RUXF, AT4G13710, ARF19, AT1G75510, AT1G53420, AT1G68970, AT1G27240, GA20OX5, AT5G42610, AT5G46820, AT4G29950, ENT4, AT1G23330, MES7, LRR XI-23, AT1G30757, AT1G49930, AT5G17440, AT3G46430, EMB2763, MPK5,
AT2G16835, AT5G44255, AT1G56480, CPK30, PG2, ADS2, AT5G45950, AT2G11330, AT5G66340, SEP4, AT1G67750, SYP42, AT1G44840, BTI2, TOM20-3, CYSC1, KNAT2, AT4G11911, AT2G14635, A/N-InvD, AT5G09800, AT3G26742, AT4G25930, AT3G14220, AT5G57670,
AT5G27480, PG1, AT3G43310, AUD1, GGPS4, AT3G20260, AT1G50650, AGG3, STI, AT1G09730, AT4G34170, HVA22J, AT5G26290, AT5G49260, AT2G22482, AT2G32788, AT3G29431, ARABIDILLO-1, AT4G02100, MAF5, AT1G23680, AT3G28430, ARF1, ATHXK4, ABCG29,
AT2G39650, AT4G27850, AT3G49601, MES3, AT3G15830, AT3G59260, AT4G06553, AT1G19835, MIR845b, AT5G22810, ADS1, AT3G61170, AT3G04140, AT2G25760, AT1G24310, HSD6, AT4G08134, AT3G11370, AT5G38370, BRIZ1, AT3G33163, BGLU29, XW6, AT5G28675, AT1G04171,
AT3G45310, AT4G01210, AAT1, AT1G64710, AT5G08050, AT3G57250, AT1G12020, AT2G23720, AT3G47080, AT1G43725, AT2G06020, SCRL27, AT3G15604, AT2G31820, AT5G64790, AT5G11850, HSP81-2, AT3G57000, GBF6, DIN2, AT5G51740, PEPC1, BBM, AT1G48290, AT1G60150,
AT2G41610, NUP155, AT2G11800, GLIP5, AT4G14403, AT3G03610, NAC028, SCL13, APX5, AT1G44674, AT1G53180, AT4G06635, GTE7, AT2G06845, AT1G05170, AT4G23520, NAC061, AT3G28040, AT2G31520, CAM8, ARV1, ABCB21, AT1G51850, AT5G37070, PGL5,
AT5G35995, MLO4, KNAT4, AT4G03695, AT5G26190, AT2G43880, PROPEP4, AT1G78820, BON2, AT1G12100, AT2G29320, MRU1, SUV2, AT1G47765, PE11, LCR33, AT3G11960, AT1G12672, RPS5A, PHV, AT5G23650, BSK5, AT4G06530, bZIP42, AT2G40004,
AT3G50170, AT1G19750, AVA-P2, AT1G05240, RLP5, AT5G52070, XPO1B, AT3G07760, AT5G63930, MIR167b, XTH1, AT2G17760, RLK1, AT1G35210, AT1G44414, AT1G51175, CRK24, TUA4, AT1G63250, EXT13, AT2G20595, AT1G49590, AT5G28468, TRFL10, AT1G22510,
AT1G23880, MYB118, AT1G44707, AT4G14301, BBX31, AT5G48560, LARP1b, AT2G34310, FRA3, AT3G01230, AT1G74860, AT2G22241, AT3G16780, AT5G66370, scpl10, SYP41, AT1G04480, AT4G04525, AT3G58050, AT1G58150, PME44, AT1G47470, AT5G42170, WRKY48, AT2G13146,
AT3G32914, AT1G52900, BBX10, AT1G27660, MET1, JAZ12, ASL1, GRP5, IDL2, XERICO, TCP20, RMA2, HB6, EMB3108, AT2G15990, AT3G55600, AT3G44410, AT3G48940, AT2G46192, AT2G30120, AT1G54440, CYP77B1, AG, AT5G13260, AT1G03560,
IOS1, COBL10, AT1G52191, AT4G11910, AT5G52280, LBD40, AT2G43945, AT4G11300, SWEET11, AT4G03816, ASA2, AT3G05550, BGAL7, AT3G46186, AT1G74360, AT1G28375, ARF16, CYP710A2, RKD4, LPAT4, MS2, MAF4, VPS2.1, AT1G48912, SCAMP3,
EMB25, ALDH3H1, CLE17, NAC090, AT3G46280, AT4G08956, IPS1, AT5G46680, AT3G52561, AT2G05410, WAVH2, AT4G09565, AT2G10970, AT4G07990, AT2G26680, TBL21, AT3G49142, AT2G33300, GBSS1, RLP29, AT2G23820, MEE9, LHT1, AT4G10507, AT3G22410,
AT5G40470, FOLB3, AT2G04690, AT5G61140, AT1G61780, AT1G46048, ASIL2, AT4G14620, CBP20, AT1G71070, AT5G37010, GDPD2, IDL4, AT3G11964, AT2G07460, ASG1, LNO1, ACHT3, AT4G10880, UMAMIT30, AT5G54630, AT1G19380, AT1G57540, AT2G24696, AT5G22730,
AT5G26286, ORP4C, AT1G28310, AT4G11560, AT3G54000, AT5G50410, PUP5, AT5G42430, AT3G50123, GSTU9, SDR2, AT1G68862, AT2G26340, AT1G61840, AT1G47265, PP2-B6, AT1G35480, AT5G60990, AT3G43220, AT4G37520, AT3G30705, AT5G17110, iPGAM2, AT3G19540, AT2G23520,
AT2G02430, AT1G73810, AT4G33145, AT3G26265, AT2G07486, UXS5, CRLK1, AT3G53190, AT1G35535, AT1G55700, AT1G21990, AT1G12500, SWEET8, AT3G04560, AT5G45690, AT1G77610, AT4G35810, AT3G58795, ADSS, KIN11, AT2G07760, AT5G37130, AT3G28918, AT1G15490, AT1G36927,
AT3G42590, LBO1, AT5G38700, AT5G01380, AT4G22090, AT1G63100, RAD23B, AT1G23390, AT1G43770, AT3G13227, AT1G70640, AT4G02190, TPPE, UBC36, GNC, AT2G32150, AT1G65541, AT2G04060, AT5G28600, AT5G63390, AT5G24557, AT5G48360, HVA22E, AT3G55540, HCF164,
PIRL9, AT1G33880, AT3G16560, AT1G11765, AT5G26590, AT3G48380, AT5G21535, AT5G64230, AT4G00990, NOV, CYP706A6, PHOS32, AT5G16567, HA2, AT1G75710, EXO70H4, PME2, EDR2, VAB3, GA2OX4, AT3G02160, AT4G22517, WCRKC2, AT2G24530, AT5G57040,
AT2G06230, DXPS3, AT3G56550, PUB29, AT1G10095, KNAT7, AT1G17630, AT1G76720, AT4G08570, AT3G54800, AT2G38520, AT3G60560, SADHU8-1, SAG29, AT1G34560, AT4G27840, AT3G07920, AT3G23530, DPBF2, IRX9-L, AT1G04990, AT3G24120, AT5G40630, EMB2769, MIR395a,
AT5G28712, MIR319b, AT4G06616, AT1G69030, TIP3;1, AT2G27950, CLPR4, AT5G28897, AT5G57580, AT5G17470, AT1G33820, AT1G74440, NHL12, SBH1, AT2G42290, AT5G46320, AT5G15802, AGO3, AT2G13710, AT1G60590, AT1G34680, AT5G26912, HCAR, AT2G37035, AGL39,
AT3G56060, TRM12, EXT4, DL1, AT1G35840, CYCA1;1, AT4G15630, AT1G55615, AT4G02930, AT2G28150, AT5G24620, AT2G35290, AT5G13070, AT1G64290, PUM13, AT2G07000, AT5G47710, AT1G79390, AT5G57410, AT4G15710, AT2G31740, IMPA-1, TOPP5, AAPT2, scpl30,
AT3G05220, ARI14, AT1G62880, AT3G30247, AT3G60420, AT2G41380, GPT2, AT3G17998, MSL10, ATZW10, AT1G34530, MYB100, AT2G13150, AT2G39710, AT5G25340, bZIP48, AT2G19410, MIPS3, AT4G26990, AT3G16510, DOGT1, AT5G24790, PLDDELTA, HRD, CHR17,
CSLD6, AT1G45150, AT3G22560, EIF2 BETA, OLEO3, AT1G71690, AT5G48020, AT1G23160, AAP1, AT1G02650, FAR6, AT4G04393, AT1G17200, AT4G14720, AT1G29580, AT2G01913, GAE2, AT4G36610, AT5G28140, AT4G17900, AT4G07675, AT3G63320, AT5G33404, AT3G06270, SCRL12,
AT4G07965, AT2G01080, AT3G27520, AT3G19010, AT5G04047, AT2G02190, AT2G11360, AGP20, PTR3, MYB31, CRK38, AT5G46840, AT2G40510, AT5G26810, AT3G24860, BGLU14, AT2G23834, AT2G41870, MYB112, AT2G42365, AT4G27620, AT5G26617, IQD6, BBX9, AT1G63840,
AT4G03063, AT1G36450, UMAMIT20, AT4G03824, AT5G60000, AT5G41710, AT1G36730, WOX8, CYC3B, CUC2, BAN, bZIP, PYR1, CESA1, AT3G06200, AT3G29560, GATA11, AT3G55672, AT3G62010, GH3.17, AT4G17998, PIL1, AT3G50400, FAR5, AT4G26630,
AT3G47200, AT2G09187, AT3G21933, AT1G61400, NIA1, AT1G53530, AT3G43620, AT3G07620, ER, GSTU24, B160, AT5G14940, AT3G13370, AT2G30430, AT5G11460, AT3G43826, AT2G23370, AT1G63130, AT1G49610, AT3G25590, AT1G24060, AT4G04260, MCM6, EMB2794, GATA12,
AT5G08230, AT4G27220, AT4G17960, CSLG3, PDF2.1, GAD4, AT1G17960, AT5G27603, AT5G13240, AT1G19715, CLV3, AT5G25280, AT5G28642, AT2G44140, EMB2816, AT5G40981, AT2G13310, AT3G50620, ABA4, BCA3, AT3G18620, AT5G37170, AT2G16200, AT3G29760, AT3G11180,
CYP702A5, AGL42, AT4G23880, AT3G03790, AT3G23180, AT1G48820, AT3G32310, AT4G05595, AT5G52390, WRKY69, AT1G67120, AT3G05727, AT5G18510, AT4G06676, AT2G33180, AT4G36960, COBL6, AT3G22104, UMAMIT35, GFA2, SEX1, AT3G32383, EMB2758, AT2G33435, AT4G28690,
CYP81D3, RAP2.6, AT4G07940, AT1G34690, DUF 10, 5-FCL, AT5G16486, YUC5, AT4G05380, MKP1, AT2G45620, AT1G52960, SERAT2;1, AT5G43695, AT5G65740, MIZ1, HDG12, XTH6, AT1G19373, AT3G43780, FLS5, AT1G33890, GGPS2, AT4G13580, AT3G50940,
AT5G30380, ARGAH1, AT1G44641, TMAC2, AT5G62350, alpha-ADR, GSR2, AT5G30721, AT5G26270, AT5G37970, ACLB-2, AT3G22080, AT5G25451, AT2G02720, HA3, YSL3, HB28, AT2G06940, ERF110, AT3G55677, AT1G08340, Erv1, AT4G10613, RBOHD, AT4G32600,
AUR1, AT2G14846, AT3G61700, AT3G30455, AT5G53340, AT5G41401, AT5G18450, AT3G24535, NAPRT2, AT3G50022, AFH14, AT1G10020, AT5G51520, MGH3, SPL, AT5G06180, ZFWD1, AT5G47060, WRKY18, ACS, AT2G41400, DEAR3, SCRL25, AT1G50390, AT5G54145,
AT5G45180, AT2G27830, AT3G26700, IPP1, AT5G20760, AT1G19620, AT3G61480, SOS2, AT3G54250, AT2G04190, AT1G12620, AT5G22390, ROT3, TLP5, SPK1, AT5G60720, AT5G40275, AT1G27210, AT5G25265, IAGLU, ICK3, AT3G18773, cwINV6, BGAL1, IMPA-4,
AT3G22810, AT3G58260, AT3G12900, AT1G05140, CEL2, AT3G46300, AGY1, ROH1, FER3, YUC2, AT4G06609, SCPL51, AT5G43720, AT1G29020, AT5G60070, ARF8, AT5G14080, AT1G80280, AT4G08967, AT1G11860, SVL1, ROPGEF8, IWS1, PBB2, AT5G28800,
AT4G16748, ATS2, AT1G57660, AT3G19650, AT1G27900, AT2G06235, LINC4, EIL2, AT3G12910, AT1G55525, AT1G68490, AT1G07705, TIR1, TPP, AT5G15780, IPMI1, AT5G46720, AT4G09965, AT2G24440, AT2G23970, AT3G28705, AT5G05050, AT3G26000, AT5G43560, AT1G29950
